glutathione gamma-glutamate hydrolase
Xenopus tropicalis, Gene Ontology annotations

Catalysis of the reaction: glutathione + H2O = L-cysteinylglycine + L-glutamate.

Identifier: GO:0036374
Synonyms: glutathione hydrolase activity
Parent terms: is a omega peptidase activity; is a threonine-type peptidase activity
Aspect: molecular function
Evidence codes: IBA biological aspect of ancestor; IEA electronic annotation

Genes annotated directly (4):
- XB5764007 (provisional ortholog of gamma-glutamyltransferase 1): enables, IEA
- ggt7 (gamma-glutamyltransferase 7): enables, IEA; IBA
- ggt5 (gamma-glutamyltransferase 5): enables, IEA; IBA
- ggt1 (gamma-glutamyltransferase 1): enables, IEA; IBA
